Organism: Homo sapiens
Source: Enrichr library Jensen DISEASES
Set type: genes associated with a disease
Resource: http://diseases.jensenlab.org/

Genes (9):
- TNFRSF19 (TNF receptor superfamily member 19)
- GABBR1 (gamma-aminobutyric acid type B receptor subunit 1)
- HS3ST4 (heparan sulfate-glucosamine 3-sulfotransferase 4)
- ITGA9 (integrin subunit alpha 9)
- HLA-F (major histocompatibility complex, class I, F)
- HLA-A (major histocompatibility complex, class I, A)
- IER3 (immediate early response 3)
- HLA-DQA1 (major histocompatibility complex, class II, DQ alpha 1)
- WLS (Wnt ligand secretion mediator)

Gene set: Nasopharynx carcinoma
